# Malan syndrome

Organism: Caenorhabditis elegans
Source: Alliance of Genome Resources disease annotations
Evidence codes: IEA electronic annotation

A bone development disease that is characterized by overgrowth, advanced bone age, macrocephaly, and dysmorphic facial features and that has material basis in heterozygous mutation in the NFIX gene on chromosome 19p13.13.

Associated genes (1):
- nfi-1 (Nuclear factor I family protein): implicated via orthology, IEA based on NFIX (Hsa), Nfix (Mmu)

Identifier: DOID:0112102
Synonyms: Malan overgrowth syndrome; MALNS; SOTOS2; Sotos syndrome 2
Parent terms: is a autosomal dominant disease; is a bone development disease
